Organism: Homo sapiens
Source: miEAA, miRTarBase mature

microRNAs (5):
- hsa-miR-1224-3p
- hsa-miR-328-3p
- hsa-miR-615-3p
- hsa-miR-652-3p
- hsa-miR-877-3p

microRNA set: CDC42EP1
